# cartilaginous

Organism: Homo sapiens
Source: Harmonizome dataset GeneRIF Biological Term Annotations
Set type: biological term
Association: gene-biological term associations from literature-supported statements describing functions of genes
Measurement: association by literature curation

Genes (21):
- GDF5 (growth differentiation factor 5)
- SOX9 (SRY-box transcription factor 9)
- COL19A1 (collagen type XIX alpha 1 chain)
- TGFB1 (transforming growth factor beta 1)
- ACAN (aggrecan)
- PRG4 (proteoglycan 4)
- GFAP (glial fibrillary acidic protein)
- ROR2 (ROR family WNT receptor 2)
- BCL10 (BCL10 immune signaling adaptor)
- IDH1 (isocitrate dehydrogenase (NADP(+)) 1)
- BMP2 (bone morphogenetic protein 2)
- CXCR1 (C-X-C motif chemokine receptor 1)
- WNT5A (Wnt family member 5A)
- FBN1 (fibrillin 1)
- SLC20A1 (solute carrier family 20 member 1)
- COL18A1 (collagen type XVIII alpha 1 chain)
- CXCL8 (C-X-C motif chemokine ligand 8)
- ANKH (ANKH inorganic pyrophosphate transport regulator)
- MMP13 (matrix metallopeptidase 13)
- IDH2 (isocitrate dehydrogenase (NADP(+)) 2)
- HSPG2 (heparan sulfate proteoglycan 2)
